Compound: BUTYRYLHYDROXAMIC ACID
Species: Homo sapiens
Database: DGIdb

Targets (11):
- HDAC1 (histone deacetylase 1): DTC
- HDAC10 (histone deacetylase 10): DTC
- HDAC11 (histone deacetylase 11): DTC
- HDAC2 (histone deacetylase 2): DTC
- HDAC3 (histone deacetylase 3): DTC
- HDAC4 (histone deacetylase 4): DTC
- HDAC5 (histone deacetylase 5): DTC
- HDAC6 (histone deacetylase 6): DTC
- HDAC7 (histone deacetylase 7): DTC
- HDAC8 (histone deacetylase 8): DTC
- HDAC9 (histone deacetylase 9): DTC
